Organism: Homo sapiens
Source: Harmonizome dataset GO Biological Process Annotations 2025
Set type: biological process
Association: gene-biological process associations from curated gene annotations
Measurement: association by literature curation

Genes (51):
- TRIT1 (tRNA isopentenyltransferase 1)
- ELP5 (elongator acetyltransferase complex subunit 5)
- THUMPD1 (THUMP domain 1 NAT10 acetyltransferase adaptor)
- METTL2A (methyltransferase 2A, tRNA N3-cytidine)
- RTCB (RNA 2',3'-cyclic phosphate and 5'-OH ligase)
- PYDC1 (pyrin domain containing 1)
- RPP30 (ribonuclease P/MRP subunit p30)
- ANKRD16 (ankyrin repeat domain 16)
- OSGEP (O-sialoglycoprotein endopeptidase)
- DTWD2 (DTW motif tRNA-uridine aminocarboxypropyltransferase 2)
- METTL1 (methyltransferase 1, tRNA methylguanosine)
- TRMT10C (tRNA methyltransferase 10C, mitochondrial RNase P subunit)
- QTRT1 (queuine tRNA-ribosyltransferase catalytic subunit 1)
- TRDMT1 (tRNA aspartic acid methyltransferase 1)
- COLEC12 (collectin subfamily member 12)
- RTRAF (RNA transcription, translation and transport factor)
- TSEN2 (tRNA splicing endonuclease subunit 2)
- TSEN54 (tRNA splicing endonuclease subunit 54)
- POP7 (POP7 ribonuclease P/MRP subunit)
- THG1L (tRNA-histidine guanylyltransferase 1 like)
- AARS1 (alanyl-tRNA synthetase 1)
- PUS3 (pseudouridine synthase 3)
- DDX1 (DEAD-box helicase 1)
- METTL6 (methyltransferase 6, tRNA N3-cytidine)
- TSLIG3A (tRNA splicing ligase complex subunit 3A)
- PTCD1 (pentatricopeptide repeat domain 1)
- FARS2 (phenylalanyl-tRNA synthetase 2, mitochondrial)
- TSLIG1 (tRNA splicing ligase complex subunit 1)
- TSLIG3B (tRNA splicing ligase complex subunit 3B)
- ELAC2 (elaC ribonuclease Z 2)
- TRMU (tRNA mitochondrial 2-thiouridylase)
- QTMAN (queuosine-tRNA mannosyltransferase)
- QTGAL (queuosine-tRNA galactosyltransferase)
- NSUN2 (NOP2/Sun RNA methyltransferase 2)
- TRMT61B (tRNA methyltransferase 61B)
- TRNT1 (tRNA nucleotidyl transferase 1)
- ADAT1 (adenosine deaminase tRNA specific 1)
- FTSJ1 (FtsJ RNA 2'-O-methyltransferase 1)
- RPP21 (ribonuclease P subunit p21)
- WDR4 (WDR4 tRNA N7-guanosine methyltransferase non-catalytic subunit)
- SSB (small RNA binding exonuclease protection factor La)
- LCMT2 (leucine carboxyl methyltransferase 2)
- SARS1 (seryl-tRNA synthetase 1)
- NSUN6 (NOP2/Sun RNA methyltransferase 6)
- DTWD1 (DTW motif tRNA-uridine aminocarboxypropyltransferase 1)
- KARS1 (lysyl-tRNA synthetase 1)
- ELAC1 (elaC ribonuclease Z 1)
- TRUB1 (TruB pseudouridine synthase family member 1)
- TRMT9B (tRNA methyltransferase 9B (putative))
- TSLIG2 (tRNA splicing ligase complex subunit 2)
- TRPT1 (tRNA phosphotransferase 1)

Set: tRNA processing
The process in which a pre-tRNA molecule is converted to a mature tRNA, ready for addition of an aminoacyl group. (Gene Ontology, GO_0008033)
Link: http://amigo.geneontology.org/amigo/term/GO:0008033
